nervosa
Homo sapiens, Harmonizome dataset GeneRIF Biological Term Annotations

Set type: biological term
Association: gene-biological term associations from literature-supported statements describing functions of genes
Measurement: association by literature curation

Genes (75):
ADIPOQ, AGRP, APLN, ARG2, AVP, BDNF, CCK, CLOCK, COMT, CRHR1, DKK1, DLK1, DPP4, DRD2, DRD4, EPHX2, ESR1, FABP4, FGF21, FTO, GCG, GHRL, GHSR, GPR55, HCRT,
HRH1, HTR1D, HTR2A, HTR2C, IAPP, IFNG, IL6, IL6R, IL6ST, INHBB, INS, ITLN1, LEP, LEPR, MAOA, MBOAT4, MC3R, MC4R, NAMPT, NPPA, NPY, NR3C1, NTRK2, OPRD1, OXT,
OXTR, POMC, PPY, PRL, PYY, QRFP, RARRES2, RETN, S100B, SHBG, SLC6A2, SLC6A4, SOST, THPO, TNF, TNFRSF11A, TNFRSF11B, TNFRSF1A, TNFRSF1B, TNFSF11, TPH1, TPH2, UCP2, UCP3, VGLL4
